GO term: internal mRNA (guanine-N7-)-methyltransferase activity
Species: Mus musculus
Database: Gene Ontology annotations
Description: Catalysis of the reaction: a guanosine in mRNA + S-adenosyl-L-methionine = an N(7)-methylguanosine in mRNA + S-adenosyl-L-homocysteine.
Identifier: GO:0160090
Parent terms: is a mRNA methyltransferase activity
Aspect: molecular function
Evidence codes: IEA electronic annotation; ISO sequence orthology

Genes annotated directly (1):
- Mettl1 (methyltransferase 1, tRNA methylguanosine): enables, IEA; ISO
